TNFAIP8L2
Homo sapiens, miEAA, miRTarBase mature

microRNAs (11):
hsa-miR-3120-5p hsa-miR-3182 hsa-miR-4743-3p hsa-miR-511-5p hsa-miR-6734-3p hsa-miR-6795-3p hsa-miR-6830-3p hsa-miR-6887-3p hsa-miR-6888-3p hsa-miR-6895-5p hsa-miR-877-3p
